ATPase regulator activity (GO:0060590)
Caenorhabditis elegans, WormEnrichr library GO Molecular Function AutoRIF

Set type: genes linked to the term through PubMed papers that mention both

Genes (39):
air-2, catp-1, catp-6, cdc-42, cdc-48.3, ced-13, chin-1, dli-1, dpy-27, dyrb-1, egl-1, emb-4, epc-1, erm-1, F46C5.9, fbf-2, gem-1, gon-2, gpr-1, gpr-2, let-502, lin-12, lin-35, lin-5, mbk-2,
mei-1, mei-2, mig-15, mrck-1, nmy-2, pssy-1, rho-1, slcr-46.3, smc-4, ubxn-3, unc-116, unc-6, vab-8, wve-1
